response to starvation
Saccharomyces cerevisiae S288C, Gene Ontology annotations

Any process that results in a change in state or activity of a cell or an organism (in terms of movement, secretion, enzyme production, gene expression, etc.) as a result of a starvation stimulus, deprivation of nourishment.

Identifier: GO:0042594
Parent terms: is a response to stress; is a response to nutrient levels
Child terms with annotated genes: cellular response to starvation (149); response to carbon starvation (1); response to metal ion starvation (6); response to amino acid starvation (24)
Aspect: biological process
Evidence codes: IBA biological aspect of ancestor; IDA direct assay; IMP mutant phenotype; NAS non-traceable author statement

Genes annotated directly (10):
- ATG31 (Atg31p): involved in, NAS PMID:18287526
- ATG17 (protein kinase regulatory subunit ATG17): involved in, NAS PMID:18287526
- ATG1 (serine/threonine protein kinase ATG1): involved in, NAS PMID:18287526; IBA
- RVS161 (amphiphysin-like protein RVS161): involved in, IMP PMID:1776363
- MSN4 (stress-responsive transcriptional activator MSN4): involved in, IBA
- COM2 (Com2p): involved in, IBA
- MSN2 (stress-responsive transcriptional activator MSN2): involved in, IBA
- ATG29 (Atg29p): involved in, NAS PMID:18287526
- GID10 (Gid10p): involved in, IDA PMID:31337681
- ATG13 (serine/threonine protein kinase regulatory subunit ATG13): involved in, NAS PMID:18287526

Complexes and other annotated entities (1):
- ATG1/ULK1 protein kinase complex: involved in, NAS PMID:18287526

Further genes annotated to more specific terms (144):
AFT1 AFT2 AMS1 ARL1 ASP3-1 ASP3-2 ASP3-3 ASP3-4 ATG11 ATG14 ATG39 ATG40 ATG41 ATG42 ATG45 ATG5 ATG7 ATG8 BCY1 BET3 BFR1 CCL1 CLA4 CPR1 CUE5
DCS1 DCS2 DDR2 DHH1 DPL1 ECM21 EDC3 ELM1 ENA1 ERT1 FET3 FET5 GAT4 GCN1 GCN2 GCN20 GCN4 GIR2 GMC1 GRH1 GSM1 GTR1 GTR2 HOS2 HOS4
HST1 IML1 KIN28 KOG1 LSM4 MGA2 MIP1 MTC5 MTL1 NPP1 NPR2 NPR3 NRS1 OPI1 PAT1 PBP1 PHM8 PHO4 PHO5 PHO81 PIK1 PKC1 PPN2 PRC1 PSR1
PSR2 PUB1 PUF3 RAS2 RBG1 RBG2 REG1 RIM15 RIM4 RPD3 RPS10A RPS10B RTS3 SAK1 SDS23 SDS24 SEH1 SET3 SIF2 SIP2 SIP5 SIS1 SKM1 SNF1 SNF12
SNF2 SNF4 SNT1 SSA2 SSB2 STE20 STT4 SUT1 SUT2 SWI1 TAG1 TAX4 TEF1 TEF2 TIF4631 TIF4632 TIS11 TMT1 TOR1 TOR2 TOS3 TPS2 UME6 VHR1 VPS13
VPS15 VPS27 VPS30 VPS34 VPS38 VPS41 WHI2 XBP1 XRN1 YDJ1 YGR130C YIH1 YKR075C YOR062C YPF1 YPT6 YVH1 ZAP1 ZNG1
